PD230801
Homo sapiens, Probes & Drugs

Targets (11):
- ALDH1A1 (aldehyde dehydrogenase 1 family member A1): biochemical pActivity 5.4
- FBXO3 (F-box protein 3): biochemical pActivity 5.25
- AMPC: biochemical pActivity 5.55
- DNAB: biochemical pActivity 4.57
- MAPK1 (mitogen-activated protein kinase 1): biochemical pActivity 4.5
- MAPT (microtubule associated protein tau): biochemical pActivity 4.9
- KMT2A (lysine methyltransferase 2A): biochemical pActivity 4.4
- FTL (ferritin light chain): biochemical pActivity 4.45
- MEN1 (menin 1): biochemical pActivity 4.4
- RAD51 (RAD51 recombinase): biochemical pActivity 4.99
- TGR: biochemical pActivity 4.4
